CSDE1 (Homo sapiens): relations recorded in MSigDB transcription factor motif sets

CSDE1 has its expression controlled by ARNT; ATF2; CEBPA; CEBPB; E4F1; FOXF2; FOXN1; FOXO4; LEF1; MAX [PMID 12747840]; MAZ; MEF2A; MYB; MYC [PMID 12747840]; MYOD1; NF1; NR1H4; NRF1; REPIN1; SRY; TBP; TFAP4; TFDP1; UBP1; YY1.
CSDE1 has its expression controlled by ZIC2.